GO term: positive regulation of protein metabolic process
Species: Sus scrofa
Database: Gene Ontology annotations
Description: Any process that activates or increases the frequency, rate or extent of the chemical reactions and pathways involving a protein.
Identifier: GO:0051247
Synonyms: positive regulation of cellular protein metabolic process; positive regulation of cellular protein metabolism; positive regulation of protein metabolism; up regulation of cellular protein metabolic process; up regulation of protein metabolic process; up-regulation of cellular protein metabolic process
Parent terms: is a positive regulation of macromolecule metabolic process; is a regulation of protein metabolic process
Regulates: positively regulates protein metabolic process
Child terms with annotated genes: positive regulation of protein modification process (76); positive regulation of granulocyte macrophage colony-stimulating factor production (7); positive regulation of lymphotoxin A production (1); positive regulation of translation (87); positive regulation of protein catabolic process (121); positive regulation of proteolysis (34); positive regulation of hemoglobin biosynthetic process (2); positive regulation of amyloid precursor protein catabolic process (13); positive regulation of glycoprotein metabolic process (7); positive regulation of protein maturation (13); positive regulation of amyloid fibril formation (3)
Aspect: biological process
Evidence codes: IEA electronic annotation; ISS sequence or structural similarity

Genes annotated directly (1):
- TGFB1 (transforming growth factor beta 1): involved in, ISS; IEA

Genes annotated directly: involved in, IEA (19):
- ABCA2 (ATP binding cassette subfamily A member 2)
- WNT7A (Wnt family member 7A)
- RHBDD1 (rhomboid domain containing 1)
- WFS1 (wolframin ER transmembrane glycoprotein)
- CSF1 (colony stimulating factor 1)
- UHRF1 (ubiquitin like with PHD and ring finger domains 1)
- TRAF7 (TNF receptor associated factor 7)
- PTK2B (protein tyrosine kinase 2 beta)
- APP (amyloid beta precursor protein)
- INHBA (inhibin subunit beta A)
- TRIM32 (tripartite motif containing 32)
- BAG2 (BAG cochaperone 2)
- LRRK2 (leucine rich repeat kinase 2)
- MTOR (mechanistic target of rapamycin kinase)
- IL15 (interleukin 15)
- PLA2G10
- EIF4G1 (eukaryotic translation initiation factor 4 gamma 1)
- AGER (advanced glycosylation end-product specific receptor)
- CHRNA7 (cholinergic receptor nicotinic alpha 7 subunit)

Further genes annotated to more specific terms (299):
A0A287BH83, A0A5G2R965, ABCB10, ABCF1, ABCG1, ADAM8, ADCYAP1, ADRA2A, AMER1, ANXA2, APOE, ARHGEF2, ARNT, ASB13, ASB9, ASPH, ATP5IF1, ATXN3, AURKA, AXIN1, AXIN2, BAD, BAG6, BCAP29, BCAP31,
BCL3, BIRC2, BOLL, C3, C4BPB, CAPN3, CASP3, CASS4, CBFA2T3, CCDC22, CCDC6, CD81, CDC20, CDC20B, CDK1, CLEC3B, CLN6, CLU, CNBP, COA3, COMMD1, COP1, CRY1, CSDE1, CSNK1D,
CSNK1E, CTIF, CTNNB1, CUL3, DAB2, DAB2IP, DCAF1, DCUN1D2, DCUN1D3, DCUN1D4, DCUN1D5, DDA1, DDRGK1, DDX3X, DET1, DHX29, DHX9, DNAJC3, DTL, DVL1, ECSCR, EEF2, EFNA3, EGF, EGR1,
EIF2B2, EIF2B5, EIF4A3, EIF5A2, EPHA4, ERBB2, EZR, F12, FAM170A, FANCI, FANCM, FASTKD3, FBXO33, FBXO4, FBXW7, FBXW8, FGF1, FGFR4, FMR1, FOXO1, FXR1, FXR2, GSAP, GSK3A, GUF1,
HABP4, HAMP, HDAC2, HDAC3, HERPUD1, HNRNPD, HSPA1A, HSPA1B, HSPA5, IFNG, IGF2BP1, IL12B, IL17D, IL17F, IL18, IL23A, IL4, IL6, INAVA, ISL1, JAK2, JMJD4, KCNE2, KCTD10, KRT17,
L3MBTL3, LAPTM5, LARP1B, LARP4, LARP4B, LDB1, LEP, LIMK2, LOC100622590, LOC102165761, LRP2, MARCHF2, MARCHF7, MCCC1, MDM2, MELTF, METTL3, MIF4GD, MPV17L2, MT3, MTA1, MUL1, MYH9, MYLIP, NAT10,
NCK1, NDFIP1, NDFIP2, NEURL3, NFAT5, NGRN, NIBAN1, NKD1, NKD2, NNMT, NOP53, NPM1, NRDC, NSUN5, NUB1, NUPR1, OAZ1, OAZ2, OAZ3, OGT, OSBPL7, PABIR1, PABIR2, PABPC1, PACSIN3,
PAIP1, PAQR3, PAXIP1, PCIF1, PCSK9, PERP, PHF23, PIAS1, PIAS3, PIAS4, PIK3R5, PINK1, PIWIL2, PKM, PKP1, PLD1, PLGRKT, PLK1, PLK3, PLXNB2, POLDIP3, PPIA, PPP1R15A, PRICKLE1, PRKDC,
PRR16, PRRC2A, PSEN1, PSMD10, PTPN22, PXYLP1, PYM1, RACK1, RAD23A, RAMP1, RBX1, RECK, RIGI, RILP, RIPK2, RMND1, RNF139, RNF180, RNF41, RNFT1, RNFT2, RPL26, RPL5, RPS27L, RPS4X,
RPS6KB1, RPS6KB2, RPUSD3, RPUSD4, RWDD3, SGSM3, SH3RF2, SIRT2, SIRT6, SLC2A13, SLC6A6, SNF8, SNX33, SNX9, SOAT1, SOCS4, SOCS5, SOX17, SPHK1, SPRTN, SPSB4, SSB, STUB1, STX5, SUFU,
TACO1, TBC1D10A, TBC1D7, TCF7L2, TENT5B, TF, TFR2, THBS1, THPO, TLR9, TMEM259, TMTC3, TMX1, TNF, TNFAIP3, TNFRSF1B, TNIP1, TNP1, TNP2, TREM2, TRIB1, TRIB2, TRPV4, TRUB2, TSPYL5,
UBE2V2, UBE3A, UBQLN1, UBQLN2, UFL1, UHMK1, UPF3A, UPF3B, UQCC2, USP13, USP16, USP5, USP8, VCP, VEGFA, VIP, VPS28, VPS35, XIAP, YBX1, YTHDF2, YTHDF3, ZCCHC13, ZCCHC4
